Organism: Homo sapiens
Source: Rat Genome Database disease ontology annotations
Evidence codes: EXP inferred from experiment; IAGP association of genotype and phenotype; IEP expression pattern; ISO sequence orthology

Genes annotated directly (28):
- ERCC1 (ERCC excision repair 1, endonuclease non-catalytic subunit): ISO PMID:20973062
- SPARC (secreted protein acidic and cysteine rich): EXP from CTD PMID:20714283
- COL1A1 (collagen type I alpha 1 chain): IAGP PMID:19180518
- MAP1LC3A (microtubule associated protein 1 light chain 3 alpha): ISO PMID:22835012
- ATG7 (autophagy related 7): ameliorates, ISO PMID:33372336
- SPG7 (SPG7 matrix AAA peptidase subunit, paraplegin): IAGP from ClinVar PMID:16534102
- NGF (nerve growth factor): ISO PMID:20973063
- TNF (tumor necrosis factor): EXP from CTD PMID:34600870
- COL2A1 (collagen type II alpha 1 chain): ISO PMID:20948465; ISO PMID:24285589 | treatment, ISO PMID:19063844
- CRK (CRK proto-oncogene, adaptor protein): treatment, ISO PMID:23055810
- GSK3B (glycogen synthase kinase 3 beta): IEP PMID:29393545
- IL1B (interleukin 1 beta): EXP from CTD PMID:39322069
- ACAN (aggrecan): ISO PMID:24285589 | treatment, ISO PMID:19063844
- ELAVL1 (ELAV like RNA binding protein 1): IEP PMID:33372336; ISO PMID:33372336
- NGFR (nerve growth factor receptor): ISO PMID:20973063
- POSTN (periostin): IEP PMID:23453657; ISO PMID:23453657
- TGFB1 (transforming growth factor beta 1): EXP from CTD PMID:21351055
- ADAMTS5 (ADAM metallopeptidase with thrombospondin type 1 motif 5): ISO PMID:20948465; ISO PMID:22394620
- ASPN (asporin): severity, IEP PMID:19327154 | susceptibility, IAGP PMID:18304494
- FOS (Fos proto-oncogene, AP-1 transcription factor subunit): treatment, ISO PMID:29208967
- ADAMTS4 (ADAM metallopeptidase with thrombospondin type 1 motif 4): ISO PMID:22394620
- COL10A1 (collagen type X alpha 1 chain): ISO PMID:20948465
- MMP1 (matrix metallopeptidase 1): ISO PMID:19916288
- BECN1 (beclin 1): ISO PMID:22835012
- MMP3 (matrix metallopeptidase 3): ISO PMID:20948465 | treatment, ISO PMID:20472983
- TIMP1 (TIMP metallopeptidase inhibitor 1): treatment, ISO PMID:19063844
- PAPPA (pappalysin 1): IEP PMID:18552658
- MMP13 (matrix metallopeptidase 13): ISO PMID:20948465 | treatment, ISO PMID:19063844; ISO PMID:20472983

Further genes annotated to more specific terms (23):
- AKT1 (AKT serine/threonine kinase 1)
- APOA4 (apolipoprotein A4)
- BDNF (brain derived neurotrophic factor)
- CCR2 (C-C motif chemokine receptor 2)
- CILP (cartilage intermediate layer protein)
- COL11A1 (collagen type XI alpha 1 chain)
- COL9A3 (collagen type IX alpha 3 chain)
- CTSL (cathepsin L)
- CX3CL1 (C-X3-C motif chemokine ligand 1)
- CX3CR1 (C-X3-C motif chemokine receptor 1)
- GC (GC vitamin D binding protein)
- GDNF (glial cell derived neurotrophic factor)
- HIF1A (hypoxia inducible factor 1 subunit alpha)
- HTR2A (5-hydroxytryptamine receptor 2A)
- IGF1 (insulin like growth factor 1)
- IL33 (interleukin 33)
- IL33R (interleukin 33 receptor)
- KMT2D (lysine methyltransferase 2D)
- MIR155 (microRNA 155)
- MIR223 (microRNA 223)
- THBS2 (thrombospondin 2)
- TNFRSF1B (TNF receptor superfamily member 1B)
- VDR (vitamin D receptor)

Disease: degenerative disc disease
A bone deterioration disease that has material basis in gradual dehydration and tears located in intervertebral disc.
Identifier: DOID:90
Synonyms: degenerative intervertebral disc; degenerative intervertebral disk; Disc Degeneration; Disc Degradation; Disk Degeneration; Disk Degradation
Parent terms: is a bone deterioration disease
Child terms with annotated genes: Intervertebral Disc Disease (26)
